Organism: Sus scrofa
Source: Gene Ontology annotations
Aspect: biological process
Evidence codes: IEA electronic annotation

Genes annotated directly (3):
- SYN2 (synapsin II): involved in, IEA
- SYN3 (synapsin III): involved in, IEA
- BRSK1 (BR serine/threonine kinase 1): involved in, IEA

Further genes annotated to more specific terms (92):
- AMPH (amphiphysin)
- AP2A1 (adaptor related protein complex 2 subunit alpha 1)
- AP2A2 (adaptor related protein complex 2 subunit alpha 2)
- AP2B1 (adaptor related protein complex 2 subunit beta 1)
- AP2S1 (adaptor related protein complex 2 subunit sigma 1)
- AP3D1 (adaptor related protein complex 3 subunit delta 1)
- ATP6AP2 (ATPase H+ transporting accessory protein 2)
- ATP6V0A4 (ATPase H+ transporting V0 subunit a4)
- ATP6V0D1 (ATPase H+ transporting V0 subunit d1)
- ATP6V1A (ATPase H+ transporting V1 subunit A)
- ATP6V1B2 (ATPase H+ transporting V1 subunit B2)
- ATP6V1C1 (ATPase H+ transporting V1 subunit C1)
- ATP6V1F (ATPase H+ transporting V1 subunit F)
- ATP6V1G1 (ATPase H+ transporting V1 subunit G1)
- ATP6V1G2 (ATPase H+ transporting V1 subunit G2)
- ATP6V1G3 (ATPase H+ transporting V1 subunit G3)
- ATP6V1H (ATPase H+ transporting V1 subunit H)
- BSN (bassoon presynaptic cytomatrix protein)
- BTBD8 (BTB domain containing 8)
- CADPS (calcium dependent secretion activator)
- CADPS2 (calcium dependent secretion activator 2)
- CDH2 (cadherin 2)
- CLCN3 (chloride voltage-gated channel 3)
- CPLX1 (complexin 1)
- CPLX2 (complexin 2)
- CPLX3 (complexin 3)
- CPLX4 (complexin 4)
- CTNNB1 (catenin beta 1)
- DIAPH1 (diaphanous related formin 1)
- DNAJC6 (DnaJ heat shock protein family (Hsp40) member C6)
- DNM1 (dynamin 1)
- DNM2 (dynamin 2)
- DNM3 (dynamin 3)
- DOC2A (double C2 domain alpha)
- DOC2B (double C2 domain beta)
- DOC2G (double C2 domain gamma)
- EFR3A (EFR3 homolog A)
- EPS15L1 (epidermal growth factor receptor pathway substrate 15 like 1)
- FCHO2 (FCH and mu domain containing endocytic adaptor 2)
- GIT1 (GIT ArfGAP 1)
- GIT2 (GIT ArfGAP 2)
- ITSN1 (intersectin 1)
- MX1 (MX dynamin like GTPase 1)
- MX2 (MX dynamin like GTPase 2)
- NAPA (NSF attachment protein alpha)
- NLGN1 (neuroligin 1)
- NLGN3 (neuroligin 3)
- OPHN1 (oligophrenin 1)
- OTOF (otoferlin)
- PACSIN1 (protein kinase C and casein kinase substrate in neurons 1)
- PIK3C3 (phosphatidylinositol 3-kinase catalytic subunit type 3)
- PPP1R21 (protein phosphatase 1 regulatory subunit 21)
- PRRT2 (proline rich transmembrane protein 2)
- RAB3A (RAB3A, member RAS oncogene family)
- RAB5A (RAB5A, member RAS oncogene family)
- RIMS1 (regulating synaptic membrane exocytosis 1)
- RIMS3 (regulating synaptic membrane exocytosis 3)
- RPH3A (rabphilin 3A)
- SCRIB (scribble planar cell polarity protein)
- SH3GL1 (SH3 domain containing GRB2 like 1, endophilin A2)
- SLC17A5 (solute carrier family 17 member 5)
- SLC17A6 (solute carrier family 17 member 6)
- SLC17A7 (solute carrier family 17 member 7)
- SLC17A8 (solute carrier family 17 member 8)
- SLC18A1 (solute carrier family 18 member A1)
- SLC18A2 (solute carrier family 18 member A2)
- SLC32A1 (solute carrier family 32 member 1)
- SNAP23 (synaptosome associated protein 23)
- SNAP25 (synaptosome associated protein 25)
- SNAP29 (synaptosome associated protein 29)
- SNAPIN (SNAP associated protein)
- SNCA (synuclein alpha)
- SNCG (synuclein gamma)
- STON2 (stonin 2)
- STX11 (syntaxin 11)
- STX2 (syntaxin 2)
- STXBP1 (syntaxin binding protein 1)
- STXBP2 (syntaxin binding protein 2)
- STXBP3 (syntaxin binding protein 3)
- SV2A
- SYNDIG1 (synapse differentiation inducing 1)
- SYNJ1 (synaptojanin 1)
- SYNJ2 (synaptojanin 2)
- SYT1 (synaptotagmin 1)
- SYT13 (synaptotagmin 13)
- SYT2 (synaptotagmin 2)
- SYT4 (synaptotagmin 4)
- SYT5 (synaptotagmin 5)
- SYT8 (synaptotagmin 8)
- SYT9 (synaptotagmin 9)
- UNC13A (unc-13 homolog A)
- UNC13C (unc-13 homolog C)

GO term: synaptic vesicle cycle
A biological process in which synaptic vesicles are loaded with neurotransmitters, move to the active zone, exocytose and are then recycled via endocytosis, ultimately leading to reloading with neurotransmitters.
Identifier: GO:0099504
Parent terms: is a establishment of localization in cell; is a vesicle-mediated transport in synapse
Child terms with annotated genes: synaptic vesicle exocytosis (37); synaptic vesicle recycling (33); synaptic vesicle clustering (9); synaptic vesicle lumen acidification (12); neurotransmitter loading into synaptic vesicle (7)
